B3GNT4 (Homo sapiens): relations recorded in curated interaction databases

B3GNT4 interacts with CUL4B (IntAct/BioGRID) [PMID 21145461]; ECEL1 (BioGRID) [PMID 33961781]; GOLM1 (IntAct/HPRD) [PMID 16169070]; PCDHB3 (BioGRID) [PMID 33961781].